microRNA set: mir-146
Species: Sus scrofa
Database: miEAA, miRBase Family precursor

microRNAs (2):
- ssc-mir-146a
- ssc-mir-146b
